# Diabetes Mellitus, Experimental

Organism: Homo sapiens
Source: Comparative Toxicogenomics Database

Marker or mechanism genes (107):
- S100A6 (S100 calcium binding protein A6): PMID 16123366
- PPARG (peroxisome proliferator activated receptor gamma): PMID 12967931, 16123366, 21757225
- PCX: PMID 16123366
- ADRA1A (adrenoceptor alpha 1A): PMID 19133277
- PAX6 (paired box 6): PMID 16123366
- MAP3K5 (mitogen-activated protein kinase kinase kinase 5): PMID 18342293
- AGT (angiotensinogen): PMID 15831366, 17177138, 18829990
- IRS1 (insulin receptor substrate 1): PMID 22138235
- CYP3A11: PMID 22342832
- ACOX1 (acyl-CoA oxidase 1): PMID 14563825
- ESRRA (estrogen related receptor alpha): PMID 23090186
- CYBB (cytochrome b-245 beta chain): PMID 19478208
- HK1 (hexokinase 1): PMID 16123366
- CAV3 (caveolin 3): PMID 18266981
- RELA (RELA proto-oncogene, NF-kB subunit): PMID 22138235
- ACOT1 (acyl-CoA thioesterase 1): PMID 14563825
- BAX (BCL2 associated X, apoptosis regulator): PMID 23090186
- S1PR2 (sphingosine-1-phosphate receptor 2): PMID 22406263
- IL6 (interleukin 6): PMID 22138235
- MT-CO2 (mitochondrially encoded cytochrome c oxidase II): PMID 14563825
- GCK (glucokinase): PMID 16123366
- PCSK2 (proprotein convertase subtilisin/kexin type 2): PMID 16123366
- SLC9A1 (solute carrier family 9 member A1): PMID 20003708
- TNF (tumor necrosis factor): PMID 12123627, 12193562, 19478208, 20388520, 22138235
- PFKM (phosphofructokinase, muscle): PMID 14563825
- SLC9A3 (solute carrier family 9 member A3): PMID 20003708
- LEPR (leptin receptor): PMID 15093691, 16427799, 17065336, 19452630, 19478208
- ADRB3 (adrenoceptor beta 3): PMID 17622774
- ID1 (inhibitor of DNA binding 1): PMID 16123366
- IFNG (interferon gamma): PMID 21340626
- PDX1 (pancreatic and duodenal homeobox 1): PMID 16123366
- FOXO3 (forkhead box O3): PMID 23090186, 23792339
- IAPP (islet amyloid polypeptide): PMID 16123366
- TP53 (tumor protein p53): PMID 21078376
- PPARA (peroxisome proliferator activated receptor alpha): PMID 12967931, 14563825, 23090186
- KCNJ11 (potassium inwardly rectifying channel subfamily J member 11): PMID 16123366
- GSR (glutathione-disulfide reductase): PMID 20620209
- CASP3 (caspase 3): PMID 20654064
- PRKCD (protein kinase C delta): PMID 12198386
- VEGFA (vascular endothelial growth factor A): PMID 22191573
- MT-ND1 (mitochondrially encoded NADH dehydrogenase 1): PMID 14563825
- SIRT1 (sirtuin 1): PMID 23090186, 23792339
- MPO (myeloperoxidase): PMID 20388520
- NOS2 (nitric oxide synthase 2): PMID 16380483, 16959961
- GPX1 (glutathione peroxidase 1): PMID 16123366
- AOC3 (amine oxidase copper containing 3): PMID 14977883
- UCP2 (uncoupling protein 2): PMID 14563825, 16123366
- SLC2A4 (solute carrier family 2 member 4): PMID 11947963, 14563825, 18266981, 22138235
- INSR (insulin receptor): PMID 22138235, 9243097
- PCK1 (phosphoenolpyruvate carboxykinase 1): PMID 20363216
- SOD2 (superoxide dismutase 2): PMID 15855331, 23090186
- SNAP25 (synaptosome associated protein 25): PMID 16123366
- ATF3 (activating transcription factor 3): PMID 16123366
- GPAM (glycerol-3-phosphate acyltransferase, mitochondrial): PMID 9452481
- PRKCE (protein kinase C epsilon): PMID 12198386
- LEP (leptin): PMID 28242381, 31313498, 31483951
- S1PR5 (sphingosine-1-phosphate receptor 5): PMID 22406263
- PTGS2 (prostaglandin-endoperoxide synthase 2): PMID 14514642, 21414306
- REN (renin): PMID 18829990
- BCL2L1 (BCL2 like 1): PMID 16959961
- MMP2 (matrix metallopeptidase 2): PMID 21963884
- CYP4A14: PMID 22342832
- TIMP2 (TIMP metallopeptidase inhibitor 2): PMID 21963884
- ACSL1 (acyl-CoA synthetase long chain family member 1): PMID 9452481
- ATP2A3 (ATPase sarcoplasmic/endoplasmic reticulum Ca2+ transporting 3): PMID 16123366
- CYP2B9: PMID 22342832
- HMOX1 (heme oxygenase 1): PMID 16123366, 16959961, 18375438, 19804535
- MMP9 (matrix metallopeptidase 9): PMID 21963884, 22191573
- ICAM1 (intercellular adhesion molecule 1): PMID 14871415, 20388520, 24513509
- AIFM1 (apoptosis inducing factor mitochondria associated 1): PMID 23499715
- S1PR4 (sphingosine-1-phosphate receptor 4): PMID 22406263
- PPARGC1A (PPARG coactivator 1 alpha): PMID 14563825
- CAT (catalase): PMID 12123627, 15855331, 20709041
- TIMP1 (TIMP metallopeptidase inhibitor 1): PMID 21963884
- ATP2A2 (ATPase sarcoplasmic/endoplasmic reticulum Ca2+ transporting 2): PMID 16123366
- IRS2 (insulin receptor substrate 2): PMID 25808216
- IL1B (interleukin 1 beta): PMID 12123627
- CD68 (CD68 molecule): PMID 20388520
- SREBF1 (sterol regulatory element binding transcription factor 1): PMID 10900012, 23090186
- SLC2A2 (solute carrier family 2 member 2): PMID 16123366
- CPT1B (carnitine palmitoyltransferase 1B): PMID 14563825
- CYBA (cytochrome b-245 alpha chain): PMID 11812764, 12967931
- CAV1 (caveolin 1): PMID 18266981
- NKX6-1 (NK6 homeobox 1): PMID 16123366
- SERPINE1 (serpin family E member 1): PMID 21757225
- FAS (Fas cell surface death receptor): PMID 16123366
- EDN1 (endothelin 1): PMID 12458661, 12967931
- HSD11B1 (hydroxysteroid 11-beta dehydrogenase 1): PMID 14697232
- PKLR (pyruvate kinase L/R): PMID 20363216
- CYP1A1 (cytochrome P450 family 1 subfamily A member 1): PMID 22342832
- ACE (angiotensin I converting enzyme): PMID 22191573
- BDKRB1 (bradykinin receptor B1): PMID 21430409
- GPD2 (glycerol-3-phosphate dehydrogenase 2): PMID 16123366
- CYP2B10: PMID 22342832
- CPT1A (carnitine palmitoyltransferase 1A): PMID 16123366
- CX3CL1 (C-X3-C motif chemokine ligand 1): PMID 20388520
- NCF1 (neutrophil cytosolic factor 1): PMID 14871415, 16380483
- SOD1 (superoxide dismutase 1): PMID 23090186
- NOS3 (nitric oxide synthase 3): PMID 11696579, 14871415, 15490108, 16959961, 18266981
- PRKCA (protein kinase C alpha): PMID 12198386
- MFGE8 (milk fat globule EGF and factor V/VIII domain containing): PMID 21505870
- NEUROD1 (neuronal differentiation 1): PMID 16123366
- TGFB1 (transforming growth factor beta 1): PMID 17177138, 23090186
- CYP4A10: PMID 22342832
- BCL2 (BCL2 apoptosis regulator): PMID 16959961, 23090186
- PDK4 (pyruvate dehydrogenase kinase 4): PMID 14563825
- CHRM2 (cholinergic receptor muscarinic 2): PMID 18603373

Therapeutic target genes (11):
- CAT (catalase): PMID 12123627, 15855331, 20709041
- TNFRSF1A (TNF receptor superfamily member 1A): PMID 12193562
- NQO1 (NAD(P)H quinone dehydrogenase 1): PMID 23458895
- IGF1 (insulin like growth factor 1): PMID 24632065
- INS1: PMID 2975197, 3044883
- YWHAH (tyrosine 3-monooxygenase/tryptophan 5-monooxygenase activation protein eta): PMID 18342293
- FGF21 (fibroblast growth factor 21): PMID 23499715
- SOD2 (superoxide dismutase 2): PMID 15855331, 23090186
- HMOX1 (heme oxygenase 1): PMID 16123366, 16959961, 18375438, 19804535
- STS (steroid sulfatase): PMID 24497646
- CCL20 (C-C motif chemokine ligand 20): PMID 21340626

Identifier: MESH:D003921
